GOBP_ORGANELLE_MEMBRANE_FUSION
Homo sapiens, MSigDB 2026.2.Hs, GO biological process

organelle membrane fusion

Exact source: GO:0090174

Members (137):
ANXA1, CHMP6, VAMP7, SNAP47, VPS11, RAB7B, STXBP1, SYT7, SEC22B, YIPF5, CAV2, CHMP5, ABCA3, VPS41, STX11, RAB4B, ATL3, RAB8A, EPG5, CLTRN, ATP13A2, TSNARE1, STXBP6, RUFY1, RUBCNL,
EEA1, PIP4K2B, VPS18, STX3, ANKRD27, CHMP4A, SAMD9, STX16, ZNRF2, STX12, SYT1, CPLX1, GOSR2, VAMP2, VAMP1, RPH3A, CHMP4C, CPLX2, CHMP1A, VPS33B, RPH3AL, CLN3, STX6, PLA2G5, CHMP1B,
SYT8, SPHK1, STX17, RAB14, SYT4, VPS39, CHMP7, MYH9, ANKFY1, STX1B, PLEKHM1, CHMP3, SNAP25, VAMP8, ABHD17A, RUFY4, RAB39A, CPLANE2, YKT6, DOC2A, ATL2, BET1, ZNRF1, RAB34, VPS33A,
STX10, VAMP4, STX5, SNCA, STX4, VPS8, RAB2A, C2CD5, TMEM175, SYT2, MYH10, CPLX3, TGFBRAP1, GOSR1, RAB3A, TOM1, SYT3, RIMBP2, SOX30, ANXA2P2, PIKFYVE, CHMP4B, ARL8B, SYT9, LRRK2,
YIPF7, RAB7A, VPS16, CHMP2A, SYT11, ANXA2, VPS4A, SYT5, TLK1, USO1, STX8, STX19, ATL1, RAB20, SYT13, SNAP29, BNIP1, SNAP23, VCPIP1, CHMP2B, C9orf72, CPLX4, DOC2B, STX2, STX1A,
STXBP2, NKD2, PIP4K2A, STX7, VTI1A, VTI1B, PRRT2, VAMP3, NSF, YIPF4, VIPAS39, SEPTIN8
